dendritic growth cone
Bos taurus, Gene Ontology annotations

The migrating motile tip of a growing nerve cell dendrite.

Identifier: GO:0044294
Synonyms: dendrite growth cone
Parent terms: is a growth cone; is a dendrite terminus
Aspect: cellular component
Evidence codes: IBA biological aspect of ancestor; IEA electronic annotation

Genes annotated directly (2):
- TAOK2 (TAO kinase 2): located in, IEA
- COBL (cordon-bleu WH2 repeat protein): is active in, IBA | located in, IEA
